# 1-(4-iodo-2,5-dimethoxyphenyl)propan-2-amine binding

Organism: Sus scrofa
Source: Gene Ontology annotations
Aspect: molecular function
Evidence codes: IEA electronic annotation

Binding to the amine 1-(4-iodo-2,5-dimethoxyphenyl)propan-2-amine, a serotonin receptor agonist that can act as a psychedelic drug.

Genes annotated directly (2):
- HTR2A (5-hydroxytryptamine receptor 2A): enables, IEA
- HTR2C (5-hydroxytryptamine receptor 2C): enables, IEA

Identifier: GO:0071886
Synonyms: (+/-)2-(4-iodo-2,5-dimethoxy-phenyl)-1-methyl-ethylamine binding; 1-(4-iodo-2,5-dimethoxyphenyl)-2-aminopropane binding; 4-iodo-2,5-dimethoxyphenylisopropylamine binding
Parent terms: is a amine binding
